Organism: Homo sapiens
Source: Harmonizome dataset Pathway Commons Protein-Protein Interactions
Set type: interacting protein
Association: protein-protein associations from low-throughput or high-throughput protein-protein interaction data
Measurement: association by data aggregation

Genes (862):
CSE1L, SEC31B, HEATR1, CAPZA1, ZNF638, PKP3, RPS6KB2, PRKDC, UBE2Q1, DNM1L, PDCD6IP, EPB41L3, PAXIP1, EXOC1, HNRNPD, METTL13, RBM39, ETV5, LUC7L, KIF11, MED16, ARFGEF2, ABCF3, DDX19A, MTA3,
ILF3, MYH9, PABPC1, SMC3, ANAPC7, PUM1, RFC2, RPS13, AHNAK, EXOC3, SEC23A, TUFM, CDKN2A, PAK4, BAZ1A, TTF2, TAF9, SLC25A42, RBAK, DOCK2, PCBP1, RNF130, DNAJA1, MAP2K7, DHX8,
CDK9, CEBPZ, SETX, WAPL, ARF5, POLR3D, UBN1, SNRPA, GMPS, WIZ, MPP2, EIF3E, SEPTIN7, SHROOM3, SMARCAD1, DDX23, TGFBR1, FANCI, CSK, SF3A1, GNAS, PLEC, PSME3, DNAJB6, MATR3,
RNPS1, EHD1, RPA3, UMPS, HIC2, HJURP, TRAP1, LAS1L, XAB2, ADNP, TUBB4B, BRIX1, FASN, API5, HNRNPC, SMC2, NR2F6, UBE2S, DCTN2, TLN1, HNRNPA3, CDC20, ENAH, DDX47, SENP3,
BEND3, DPF2, EIF4A2, ITPK1, COPG1, ILF2, AIFM1, MDC1, PHGDH, HNRNPA0, OBI1, ANXA7, TIAL1, DDX39A, GSDME, GTF3C2, PSMD3, CPSF2, SH3GL3, EIF3L, IK, ZSCAN12, RPL23A, DDX20, TMOD3,
ROCK2, TTC27, CCND2, DOCK8, RPA2, HIRA, ZMYM2, TPR, NUP107, HNRNPR, DDX39B, BAZ1B, ZNF30, PBRM1, HAUS7, BRD2, HIP1R, HSPA12A, RPL8, RFX5, GCFC2, EXOSC10, EHMT1, RBBP4, CLASP1,
EIF2S1, NCAPH, ACTB, THOC1, EFTUD2, DDX21, USP48, HNRNPF, GNB3, RNF2, HTATSF1, MYBBP1A, MAGEE2, YWHAE, DDX6, PARP1, RACGAP1, SNRNP200, HLTF, DIAPH1, NSF, CHD2, MED12L, HSPA5, HSP90AB1,
AKAP8, NUP85, BTAF1, MELK, EIF4G2, LIMS1, DNAJA2, SRSF7, RPLP0, SMARCC2, NOLC1, CDKL3, GPS2, NIPBL, LRRC40, SYNE2, SRSF1, PSMC4, PUF60, LUC7L2, TBL1XR1, SFPQ, ACTR1A, CALU, FANCD2,
CDK1, THOC2, CDKN2D, HHIP, PRMT1, CHD7, RPS18, RFC5, PPP1CA, ZBTB16, ETF1, TRRAP, SF3B2, SHOC2, SRSF4, DHX30, EIF3G, RPL3, TOX4, RAD50, DNAJB11, CPSF4, HSD17B12, MARK2, RBM34,
HNRNPU, FYTTD1, USP10, INTS12, CTNNA1, ELF2, SQSTM1, PKP2, AKAP8L, UBE2M, ECT2, TTK, RPL36, SF3A2, BCL7C, RBM10, UBL4A, SMARCB1, RB1, RFC4, CDC16, DDX19B, U2AF1, MSH2, POLR3E,
EDC4, MTREX, COPB2, TAF5L, KPNA1, NOP56, IKZF1, BLM, EWSR1, ARAP1, TLN2, DDX3X, ARFIP1, POLR2B, TECR, DHX9, ORC3, PSMD2, WDR74, WDR18, POLR1C, MCCC2, CDK4, XRCC6, CENPV,
PPAN, EPPK1, RUNX1, NACC1, BMI1, PNN, COPB1, SEH1L, IPO5, GSPT1, CLPB, SEC23B, INO80B, SRSF5, HDAC11, MSH6, EIF4A3, SNRPA1, MAP2K3, PPM1D, SART1, SEC16A, EIF5B, EIF2S3, BUB1,
MAGED2, PSMC1, RPS14, RIF1, SYMPK, DKC1, RING1, CHD3, PRPF19, DTYMK, CLP1, DEPDC7, EIF3B, PSMC2, NELFCD, CDK12, SNAPC4, YBX3, PSMD11, GULP1, BRD7, DNTTIP2, CCT2, HSPA8, NDUFA10,
MAIP1, SHC1, CHEK1, SNRNP70, NUF2, BID, YBX2, RCOR2, RTCB, DYNC1H1, SMC1A, RXRB, TRIP12, SF3A3, SRP19, CDKN2B, CNOT12, RCN1, TNPO3, CAND1, ARHGEF2, IGF2BP3, RBM7, RBM12B-AS1, SRRM2,
ARHGEF1, ILK, DDX46, RPL24, EXOC2, TUBA3E, RANGAP1, EXOC7, MLF2, PCBP2, HNRNPA2B1, NFIC, NR2C2, PLK1, MAP7, TARDBP, RANBP2, WRNIP1, FEN1, TMPO, ATG2B, UBA5, NUDC, HSPB1, DRG1,
NAT10, RBM22, IQGAP1, FERMT1, CHERP, CDKN2AIP, NELFB, ANLN, HBS1L, SMARCA5, RPS25, ZMYND11, TPX2, RPL22, PURA, PKN2, GEMIN6, ERCC6L, DMBT1, CCT3, EBNA1BP2, VIM, SON, PSMD13, PPP6R3,
HDAC2, KHDRBS1, GCN1, DMAP1, MYO15B, PTBP2, PSMC3, PSMC6, UCHL5, USP24, FAF1, MED12, KIF27, SFI1, GTF2I, EHD4, BDH1, EEF1A1, MBD3, ANXA11, MLKL, NUP133, LMO7, H1-10, TAF15,
DNAJA3, SREK1, MLH1, SNRPD3, PARVB, ZNF317, EIF3H, GOLGB1, DDX41, SUPT16H, XPO6, YLPM1, ELAVL1, VPS33B, NF1, BCLAF1, TNPO1, MVP, NUP37, AFG2A, PPHLN1, LMNA, SUMO1, ALDH18A1, SIN3A,
PICALM, RBBP5, TUBGCP3, RBM15, UBE2N, LRRC47, EXOC5, SMARCC1, TRUB1, SNRPD1, TANC2, CLK2, PDLIM7, RIOK1, SMARCD1, COPG2, DNAJB2, PRPF8, FUBP1, GATAD2A, INTS1, CPNE3, SPTBN1, ARID5B, SRSF2,
RBM45, RUVBL1, ARF4, WWOX, ZCCHC8, PARVA, ARID1A, AURKA, ERLIN2, EXOSC6, MTA2, MAD1L1, SRP68, AP1B1, WDR36, KMT2D, HSP90B1, GTF3C1, RAD21, PHIP, ZNF592, SNRPE, RAD18, NONO, MORF4L2,
HUWE1, NCOR1, PFKP, VPS51, CKAP5, CDIPT, NUP155, RBBP6, RFC3, TRIM21, YME1L1, PRKAG1, ATAD2, SND1, DDX42, TCP1, H2BC21, CHD1L, PELP1, GTF3C3, SNUPN, PARP4, FAM120C, COPS3, POLR2E,
CCND3, ISG15, BABAM1, CNOT10, BAG2, IPO9, USP11, CCT7, NPM1, DIDO1, CCNT1, BUB3, XRN2, ATP1A1, CPT1A, TWF1, APBB1IP, HSPD1, TUBB, STAB1, ZHX1, CAPG, SPTAN1, ORC2, SCYL2,
UBR5, DDX27, PRCC, EIF3I, DOCK1, HSPA6, TSG101, RPL13, SMARCA2, PIK3R4, RBBP7, PPP1R10, PSMC5, TUBGCP4, KPNA2, EIF2B4, EPS8L2, NCOR2, PSMD12, ATP2A3, ZNF622, PFN2, RPL7A, PES1, NR2F2,
SNRNP40, RAVER1, DHX15, NUP93, NUDT21, TUBG1, PPP2R1A, BRD8, VRK1, INTS6, ZNF106, PRPF3, CNOT1, NBN, GATAD2B, CSTF3, FUS, RPS6KA4, SCRIB, PAK1, SCAF8, SMC4, CDC5L, XPO5, AP3B1,
AQR, ZNF687, DNAJC13, KNL1, CDK3, ATM, ANAPC2, NCAPD2, RNF32-DT, YY1, U2AF2, RCN2, POLE, CLINT1, UTP18, HNRNPK, PSMD1, RPL31, SF3B3, DDX5, MYCBP2, EIF2D, NCAPG, PSTPIP2, MRE11,
LRWD1, SMCHD1, STOM, TUBA4A, DOCK5, BZW1, RNF17, TRMT1L, LDLRAP1, CCT5, SUGT1, AURKB, YEATS4, EIF2S2, ETV6, NRG1, UPF1, RREB1, UTP6, CDC27, ERAL1, RBMX, UTP14A, RPL19, ADARB2,
CUL1, GTPBP1, TUBB1, PCF11, SRP72, BRD4, UBC, SYNCRIP, HSP90AA1, FIP1L1, RPA1, CHD8, DDX1, PWP1, SF3B4, DCTN1, UTP4, RBM48, OGT, KIF2C, SRSF3, CPSF7, FHOD1, UPF2, NOP2,
SNW1, CARD10, KIF4A, PDCD11, SEPTIN9, DDX17, COPA, SETD2, INTS3, KIFBP, EEFSEC, ZC3HC1, NIBAN2, KIF21A, BARD1, RPL4, SMN2, ACTL6A, RFX1, NUP98, ATRX, IPO7, ERCC1, EXOC4, USO1,
RALY, INTS13, NUP153, RUVBL2, RBM4, SNX2, MED4, ELP1, KTI12, RBM28, PAXBP1, MORF4L1, SMARCE1, VPS33A, CPSF1, TFIP11, PML, SRSF6, PIGR, H3C2, CCNB1, HNRNPM, SSUH2, HELLS, HDLBP,
PTBP3, POGZ, COPS6, PABPN1, GAPDH, MAP2K4, YTHDC2, POLD1, EEF1G, KANSL1, TP53, DYNC1LI1, ZNF768, PRPF40A, ZNF174, CTNND1, BUB1B, ANAPC1, LRRC1, ACTR2, PFKM, SNRPB2, CPSF3, CAD, RBM14,
DDB1, RAE1, ZNF326, KAT7, HNRNPAB, CDC73, LENG9, BCKDK, SPEN, PRPF6, THRAP3, CWC15, CDC23, CDK6, MAP2K2, VPS36, ZFR, TRIP13, WDR5, NSUN5, RPS19, CDKN2C, SNX12, STK24, PPP6R1,
BCAS2, STAG2, CCT4, AMY2A, HNRNPA1, CCT6A, GTPBP4, U2SURP, NFKB2, ABCF1, RPL12, RRP12, DYRK4, EIF4A1, STAG1, USP39, MDN1, GTF3C4, TUBA1C, PARP12, CCT8, ACIN1, SF3B1, GIT1, KPNB1,
POLR2A, MACF1, SRP54, SRRM1, DSP, ATR, CTTN, PPFIA1, GNA14, TRIM28, HNRNPH1, ZNF362, RBM17, ZNF462, HDAC1, KDM1A, PELO, ZBTB7C, TNFAIP2, RPS3, OLA1, TUBB3, TAF12, MED17, GEMIN4,
STAT3, GEMIN2, COPS5, INTS8, DNM2, VASP, DYNC1LI2, AGPS, TUBGCP2, ALPP, TAOK1, ARGLU1, SUPV3L1, UNC45A, THAP1, AFG2B, NDC80, OXSR1, SRSF11, G3BP2, CNOT3, NUCLEOLIN, BZW2, PTBP1, GTF3C5,
PLRG1, RCOR1, CHD4, PRP4K, PPP2R1B, ARCN1, SEC24C, RSBN1, PCNT, DICER1, DIAPH3, PUM2

Set: WDR33
WD repeat domain 33. This gene encodes a member of the WD repeat protein family. WD repeats are minimally conserved regions of approximately 40 amino acids typically bracketed by gly-his and trp-asp (GH-WD), which may facilitate formation of heterotrimeric or multiprotein complexes. Members of this family are involved in a variety of cellular processes, including cell cycle progression, signal transduction, apoptosis, and gene regulation. This gene is highly expressed in testis and the protein is localized to the nucleus. This gene may play important roles in the mechanisms of cytodifferentiation and/or DNA recombination. Multiple alternatively spliced transcript variants encoding distinct isoforms have been found for this gene. [provided by RefSeq, Jul 2008] (NCBI Entrez Gene Database, 55339)
Link: http://www.ncbi.nlm.nih.gov/gene/55339
